Organism: Homo sapiens
Source: TFLink, small- and large-scale evidence (part 3 of 5)

Targets, continued:
HDAC8, RAB8A, RNF181, HEPN1, ZNF366, CIAPIN1, CRADD, TCF12, BICDL2, RAD51AP1, VTN, FXYD4, LMO4, BCL11B, NCR3LG1, PMM1, ITGB2, TMEM87A, NDST3, RNF111, TSTD2, FASTKD3, STX18, ZCRB1, STEAP3,
LRRC38, RAB21, MMP19, NRP1, MROH5, FBXO2, MORN2, TSGA10, AAMDC, LOC441493, KIFC3, SEC14L5, PPIP5K2, ZBTB41, TMEM131L, JMY, CDV3, RBM11, MZF1, TMEM61, PKD1L2, USP5, TST, SPMIP4, KLF14,
FMOD, UNC13B, MGAT1, CTSD, GLDN, RPH3A, EPHA6, CTR9, RAB25, MLF1, GNL3, LACTB, RPP21, POP7, OMA1, IMPDH2, SFI1, COL25A1, TBC1D7, MAST1, ZCCHC12, NAXD, SBNO1, ENOX2, VPS35L,
MTRNR2L1, ATCAY, MDH1B, UTRN, FUOM, ZNF836, CYP24A1, ACTR8, HAPLN1, MEX3B, CLDN19, ARPC4-TTLL3, HMOX1, CCSER1, OSMR, FERMT1, ESYT3, GLIS1, BMP2K, SLC49A4, GRK6, MTSS2, SLC39A6, TRBV27, RASGRF1,
SPO11, SLC16A1, VEPH1, RCOR2, FAM120AOS, WEE1, DNASE1L3, ETFB, TENT5B, PARD3B, SYBU, GRAMD2A, HBEGF, MID1IP1, HES4, MACO1, IQGAP2, UFSP1, USP48, FBXO11, BRD1, RAD51D, NSMCE3, PRR5L, TRPC3,
PLCB3, ALG10, DDX19B, RBM4B, AXIN1, PLD1, FOXI1, CLDN7, PPP1CB, NMNAT1, NEDD8-MDP1, WDR41, ARMCX5, KRTAP10-6, SFXN2, SETD3, OR2AG2, RIBC1, RIC8A, RFXAP, CDC37, SETMAR, IGLV3-27, SGO2, GRB14,
NCOA2, RHOT2, SIAE, PSMD12, PRNT, FOXP1, TMEM203, PITX1, KCNE4, MIS18BP1, RAB6B, LRRC4C, G6PC2, NUDT15, NACC2, PSAP, KDM5A, YWHAE, WAC, TRBV10-3, TEAD3, YIPF4, EBP, DDX51, CPSF1,
B4GALNT4, FCGRT, KRTAP2-4, MUL1, GAPVD1, RPL7A, CCL27, VWA5B2, P3H1, STIL, EPB41L2, TMCO2, SRRM5, DUSP12, IRS1, FAM13B, SLC12A6, HNRNPH1, TXNL4A, ITSN2, KCNIP1, VPS37D, ARSA, XYLT1, ERCC4,
MADD, SLC36A1, LAMP1, FAM240A, ERGIC1, APOC2, PECR, SCIN, ERN1, MDK, INMT, FAM149B1, KLRK1, TTLL12, CCDC174, SYCE3, WDR90, AKAP10, POGLUT3, CCN3, ZC3H6, RAB7B, NUP214, THOC5, LRRC45,
FLT3, NOS1AP, SKI, LRRC1, USP53, RPL7L1, TMA16, BBOX1, HACE1, SYNCRIP, PPP1R12A, CSF3, YPEL3, CDC20B, RAB17, GAS6, GFRA3, PLD2, TLK2, STARD3, ATP2C1, RUFY3, CARNMT1, SLC32A1, DLAT,
ATAD2, CTSS, PCCB, USP38, SH2B3, RILPL1, ACTR10, CEBPD, ILF3, CFAP299, URM1, STEAP1, CD59, TMEM97, FANCG, PTPRS, SYNM, DAZAP2, LMNTD1, DZANK1, ZNF543, NSF, HOXC10, TECPR2, HIF3A,
FNDC8, YTHDC1, CECR2, HECTD4, SCG3, TLCD3B, ETS2, AFG3L2, KIAA0513, ANKFY1, PLAGL2, SLX9, MARS1, LRTM2, SMARCC2, CD276, ZNF844, RIMS2, FASTKD1, PENK, CHRM1, CATSPERD, SF3A1, KDF1, CHST6,
OSBPL5, ERAP1, TNFRSF11A, ZBED8, ZNF518A, CLPTM1, PAM16, FFAR4, PRRT1, KLC4, HNRNPU, TAX1BP1, FRG1, SLC35F2, RPS20, C1orf146, SLC8A3, CCDC138, C17orf107, TCF7, MOAP1, FAH, UBE2V2, G6PC3, PRLH,
BSDC1, ZNF622, ATF2, AGFG2, TIMM21, HAL, SCARF1, OARD1, PLOD3, TSN, SYDE1, TMEM182, TMEM51, TNPO1, S100A1, GUCA2B, FGF22, YTHDC2, DUS4L, SLC12A8, HMG20B, RABEPK, CYP4F8, PHB1, LMX1B,
ATOH8, GPR146, TPGS1, PERCC1, BCAR3, GPER1, UBQLN1, PANX1, NR3C2, KCP, ZNF519, MRPL14, KAT6B, MEIS2, ZNF384, METTL4, CYP2R1, ARSB, MRPL37, NAGLU, HOXC12, MDC1, SLPI, CCDC14, VAT1,
SPTSSA, HERPUD2, DMC1, SHISA3, NXPE2, EVPLL, CEP170, GARIN5A, HES5, ADSS2, E2F3, BRWD3, SKOR1, ILDR1, IL17RA, RIC1, TMPRSS3, TRMT2B, ITGA7, SPICE1, TRUB1, REEP5, FAM78B, LAMTOR2, RPIA,
HACD1, TLCD4, CHRM5, CNOT2, TMEM165, C19orf44, ELL2, GLMP, CFAP57, PALD1, NKAP, ASPHD2, NIP7, CHCHD4, DYRK2, CELF5, METTL25B, SPPL2C, NLRX1, DDX50, KDELR1, VIM, ZNF484, TLE1, MIMS2,
TERF1, CFAP263, SH2B1, ASB3, FCHSD1, POLR3F, CST8, ARHGAP45, PAPPA, COX6C, DDHD1, SLC7A6, VCAN, IQCE, ADA, ANKHD1-EIF4EBP3, MAT1A, LONP2, NUP160, EIF4E2, EPC1, TUBB4A, EIF2A, IRAK1, NCOR1,
MUC6, CFAP107, CDH2, PON3, HPCAL4, DTX4, NOVA1, CFAP20DC, COG5, NOS2, ZNF799, CRYGN, ARF6, RFLNA, ABHD14A-ACY1, MBL2, FUT5, TIMCC, NECAB3, APOBR, BMP10, ZNF497, SLC35A4, ASH2L, AP3S1,
MTRES1, DDA1, PSEN1, FGF7, POF1B, EMC8, DNAAF1, BMAL1, KLHL32, BOLL, MRPL33, PATL2, SF3B6, GPR107, ELOB, GASK1B, ASF1B, ARHGAP4, IDUA, FAAP24, SPCS1, MAGOH, TEX22, SV2C, ABCC5,
DZIP1L, SCMH1, SPECC1, GPATCH3, PPP1R14C, TTC3, FGFBP3, RLIG1, KDM6B, OSTF1, TRIM42, NKX2-8, CD83, IMPG2, SEC22B, NFKB2, EPO, PPCS, CSMD3, TRMO, CFAP276, TMEM18, SH2D2A, MAP3K7CL, POLR3C,
CCDC40, ZNF69, NDUFS1, TOB2, EXOSC5, SEMA6A, STEAP1B, SAXO1, CAD, EPM2A, SPOPL, APOB, RUFY2, IQGAP3, ANO9, SNX32, TMEM247, SPTLC2, EPHB4, YLPM1, CNKSR3, LMO2, FAM76A, SYK, KIF23,
IQUB, CLDND1, FAM53B, FRA10AC1, CAMKMT, PLXNA3, SENP2, RSBN1, AP5M1, ZNF436, CCDC30, GRK3, ZCCHC18, ENKD1, TUBB4B, KATNBL1, MFAP2, ZNF512, PRR19, UPP1, PARVA, SV2B, AAAS, ZBTB26, BMP2,
DPP10, MERTK, COL9A2, EYA3, GPX3, FAM91A1, YTHDF1, HPN, TMEM250, NXPH3, IRF6, AP4S1, NUDT18, POMP, F11R, PYCR3, ZDHHC5, FARP1, TBC1D22A, THSD7B, MEP1B, LRP4, PCDH8, VPS18, MUC12,
PRELID3A, SESN1, MSN, FBXO36, LEAP2, NUP210, SLC40A1, COASY, ZNF575, RPS6KA3, GORASP2, CCDC68, SLCO2B1, CNTRL, APOA1, LRFN3, B2M, ETFBKMT, TMEM109, ARPC4, SLC35A5, PHF12, GFPT1, SELENOI, MARCHF4,
ING1, RETREG3, PAFAH1B3, RHOBTB2, CNN2, BRME1, ZDHHC3, SEMA6C, NUP54, MYO5C, ERLIN2, BTNL8, AIPL1, GAB3, PTRH1, NPR1, LEFTY1, CDK2AP1, JAKMIP2, ZNF223, ERH, MISP3, SSNA1, C20orf204, MROH1,
CDKN1B, LRRD1, GFI1, RCOR3, FHIP2B, PAPOLA, ROBO2, PGBD3, NUP42, UBE2T, TNFRSF21, RPL30, SELENOF, TBC1D8B, POLG2, MS4A10, C3orf86P, ATG13, HIP1R, UBE2H, ADD2, PLEKHH2, LPCAT1, PAIP1, PAK2,
RAD23A, ZNF525, OLFML2B, SPG11, PRSS16, SLC30A3, IFNGR2, SLC25A44, PRKACA, NR0B2, RAPGEF3, NAPB, IFT70A, UTS2B, AQP7, KBTBD8, PDK1, AHNAK2, ESPL1, LIMS1, CLCF1, EOGT, SLC39A13, KLHL11, FAM3C,
C1orf35, C5orf52, NOTO, ZBTB12, ARHGEF28, ELF1, DHX8, TTC29, RRP8, RBFOX3, PIGBOS1, HSD17B4, UPF3B, FXN, NEMF, SEZ6L, PHYH, IQSEC1, SSB, SDF4, TRPV3, MRPL43, GALNT8, BAX, MYLK,
SULT1B1, AFF1, ESCO1, WDR76, DCAF5, WDR91, GLO1, PKD2, NHLRC4, ARF5, GPR151, CKLF, HFM1, PPP1R12C, SERINC5, PXYLP1, FBXL20, RBMS2, RAB11FIP2, TXNRD2, TIMM29, SEPTIN5, SNF8, PFDN2, PCDH1,
CIAO2B, ALDH5A1, TOR2A, FASTK, EXTL3, ABHD2, ACIN1, MEIOB, CSH2, FIMP1, SERAC1, MACROH2A2, ZFYVE16, NSDHL, PRDM8, HELLS, ASB9, MET, STXBP4, NPW, CPAMD8, TTI1, ACADSB, PRPF40B, SP4,
DEAF1, ZNF142, CHD6, CATSPER1, KCNH2, BET1L, GPR78, PSMD11, MPP3, SCPEP1, MBOAT2, ZNF710, NEBL, ZHX2, GCNT3, NDUFB2, STARD9, ZFP62, DXO, SYNGR3, HJURP, GNPNAT1, RECK, RABL3, GPR153,
LUZP1, SPINT1, SLC41A1, MICU1, AMMECR1, ZFAND1, ATAT1, DNAJA3, IGFLR1, MOV10, ZNF770, OR4D9, CCAR2, ROBO4, DYM, TFAP2B, SLC2A4, KCNH6, UBE2Q1, EEIG1, NTS, DBT, GPR3, HTRA2, OAF,
TMEM171, KCNMA1, PFKM, BCL3, ATP6V1G2-DDX39B, RAP2C, HMGCLL1, ISCA2, GSN, GPR62, TOMM40L, AZGP1, SLC25A17, JMJD8, LNPK, CTTNBP2, FAM117B, GPR155, PEX13, N4BP1, ODF2L, SCML2, RIOX2, ALG10B, ERO1B,
HAUS7, NPM1, COXFA4, BOLA3, ITPRID1, CCDC117, OSGEPL1, FOXG1, DLGAP1, NODAL, SRSF6, RB1CC1, TKT, PRPF6, POLG, RNF41, TMEM134, KCND2, EFEMP2, ACSL5, PAICS, EME1, ZNF821, OXNAD1, ASCL1,
PWWP2B, ZC3HC1, SLC44A1, COX11, RNF146, FIBCD1, CDYL, TDG, FAM43B, PEG10, CTNNBIP1, S100A8, DNTTIP2, SP7, SH3TC2, LRP3, ACE, DRC4, ITFG2, ZNF768, ETAA1, SNX1, TMEM71, MISP, MAP1LC3A,
PSME2, STK38L, PAK4, COL27A1, TNFRSF9, NDUFAF3, MUC3A, PNO1, RAB20, SCG2, TOM1L1, SETD6, PARVG, CHD1L, PLEKHG4B, RNASE3, PLOD1, REL, BROX, KRT80, DUSP3, CCL20, SHPK, RRP36, ZGRF1,
PXN, SEPTIN10, TSPAN9, ELFN2, MICAL2, ZNF3, MAGEA12, SLC19A2, ELOVL3, ADPRHL1, GLRX2, NTF3, TMEM60, SEC61G, ZSCAN32, PRKD3, CADPS2, LGALS8, ROBO1, ZNF84, SEMA4G, SLC7A7, OSGEP, PPM1D, IPO11,
SERTAD1, MTMR1, NHERF2, CLSTN2, TRIP6, KIF21B, SDHB, NICOL1, ERICH4, R3HCC1, CPB2, POMT1, ORC5, ARHGDIA, PTPRR, LMX1A, ANKDD1A, UBTF, TTC19, BBC3, ASXL1, INHBE, TOMM20L, RPS6KL1, KAZALD1,
METRNL, COQ3, BTBD1, SGCA, ARK2C, KAT2B, DNASE1, TMEM272, ILRUN, TRIM36, FOXA2, UFD1, MID2, FCMR, THAP2, PTER, FAM171B, SNRPC, UBN2, GALNT3, COMMD8, BTBD19, PHF23, ROGDI, ALOXE3,
URB1, LHFPL2, CDC16, PBRM1, ABCC2, BBIP1, INTS4, ORC6, PRRX1, SEC16A, PAN2, TMEM82, ADAMTS2, SOWAHA, CDCA2, DUSP1, SART3, NLRP1, RNF213, CXCL12, PARD3, MAGIX, NELFB, CDC25A, GBF1,
HPSE, ATP13A4, DACT2, ANKRD34A, SOD2, MAGI3, MTFP1, ULBP3, ASGR1, PRKAR2B, ANO8, RRP15, TCTA, MBTPS1, KTN1, PPP1R9A, PRRC2C, MAPRE2, ARSG, AQR, H2AZ1, JAKMIP1, NME7, LGALS3BP, HRK,
FLNC, PYURF, CIAO1, RCSD1, BRMS1L, FBXL15, GPS2, MRPS24, ACTL6A, SPRED2, ARHGAP12, PC, EYS, COA5, DUSP21, RHOQ, LCA5, SECISBP2L, CREB3L4, ZNF691, CDH15, RBM17, AGTRAP, CCDC77, ZBTB46,
TLL2, ZNF101, MCUB, FBXO32, SIRT4, HSPB9, DDC, NKX3-1, NRN1L, UTP3, GPHN, RHOH, NDUFS3, PAQR8, LOC402624, MPC2, RBIS, POU3F1, BCOR, SOWAHD, ZNF286A, ISM2, OTUD7B, FBXO8, HAGHL,
TBPL1, SLC15A4, APC, MGLL, MAP2K1, NUTM1, SRC, CD63, NKX6-1, TLE2, ELP3, MTMR10, UNC45A, CHRNA5, RTL10, GPATCH8, REP15, STEEP1, KCNH4, SCYL3, DPEP1, NLGN1, DAGLB, BRINP2, UNC5B,
METTL22, FBXL18, MARCKS, SWT1, DIPK1A, TSPO, CYP2S1, SSBP3, GPN2, OGA, CEP57L1, MAN1B1, VWA3B, DDX25, TAX1BP3, GNG8, ALDOC, GIGYF2, FAM120A, WNK2, VCP, NEDD1, ADH7, NOTUM, LRRC57,
ZNF419, C6orf120, SPN, HELQ, COMMD7, LGI4, MROH7, SHROOM3, RALBP1, DCAF6, NXN, B4GALT2, MT1H, SDHC, ANKRD50, PRKAG1, SGSM1, WNT2B, NPEPL1, RALA, TPRG1, UBE2C, ARPP19, KLHL42, FAM219B,
PTK7, ARHGAP17, CCDC80, GGT7, KRT10, GYG2, LRRN2, NUP153, NHLRC3, IGFBP1, CALR, CHTF8, TFAM, SERPIND1, PRMT1, ADAM10, MYO15B, CNR1, VPS9D1, ECE1, MYADM, PGCKA1, RBM23, KLHDC3, SMCO2,
RTL8C, COX18, TM6SF2, SF3B1, APPL1, SPOCK2, CSF1, ZDHHC19, GMPPA, KLHDC4, INPP4A, BRAF, MYT1, BBS4, SALL2, BORCS7-ASMT, ITPR1, SYT17, WDR73, PBDC1, NBEAL2, CHD4, ALG13, MPP2, SMARCC1,
HHLA2, ST6GALNAC1, DEPP1, DUSP7, CAPS, MBOAT7, HNRNPD, TPCN1, PSMA7, CSRNP2, PLPPR1, BRK1, AMER1, BRPF1, PARP1, MLLT10, SNX31, FOCAD, HNRNPM, DGKQ, ACAA1, BACE1, MKI67, ESS2, LMO1,
RABGEF1, SALL1, CDH18, THRB, SH2D3C, GLS, ABCD4, S100P, STIM1, ALG14, DCAF7, FGFR4, THAP7, SCNN1D, DDX59, TAFA5, SDHAF1, MTRNR2L8, C22orf39, FLOT1, FAM168A, ZNF155, PKIB, ARHGDIG, CAP1,
LLPH, C1orf174, CYP2W1, RAP1GAP2, DENND2A, SLC30A5, RBM33, FAM20C, RBBP8, STAT3, RAP1GAP, PPFIA2, NETO2, CDH11, DDX27, SCAND1, WWOX, MFAP3L, BTBD7, GNB5, RAD1, ZBTB18, FAM178B, SAMD3, GSK3B,
WDR81, FICD, SARM1, ORM1, SRPK1, YARS1, TMEM9, UAP1, JMJD7, SLCO1B1, ZNF30, DHX37, PLAC8, HSP90AA1, RUNX1T1, MTRF1L, RRP12, PTPA, DYNC1I2, DIP2A, TLNRD1, LRCH4, ANO3, CREBL2, LIM2,
ANK3, GOLT1A, BHLHE41, SPEF1, TMEM130, NISCH, TMEM184B, SPEG, TRPV2, TUBGCP3, SRARP, DYNC2I2, UPK1A, SLC9B2, DPP8, IL24, TMEM14A, PKN1, SMIM38, CYP27A1, CCDC3, EXD3, SLX4IP, C2CD4A, ALPI,
DNASE1L1, KRAS, NOMO3, ACRBP, COBLL1, BEND3, APLP1, FTH1, LMNB2, LRRC59, AHCYL1, CRIPAK, SDAD1, ZNF839, GET3, ZC3H13, SBDS, AP4B1, TIGD3, FAM13C, CIPC, ZNF823, VWA2, TMEM231, PLCL2,
OIP5, DESI1, COPZ2, SAMD4B, GDPD2, KLF13, KHNYN, ACOX2, RSAD2, TAB2, FBXW11, BRD4, KIF3C, SAMD10, FAM89B, VLDLR, CNPY3, TIMM13, ZFAND2B, ZNF596, EMB, TMEM121B, MTPAP, P2RY1, APOD,
FAU, WDR5B, TNFRSF12A, PHETA2, EIF4A3, ZNF546, FAM171A1, ELL3, HDAC5, ENTPD6, SLC39A8, SGK2, MCAT, UST, HSF2, SDHD, ASAH2, DNAH9, GAS2L1, FANCC, SPOUT1, GRTP1, ZNF780A, ZNF841, DYNC1LI1,
BRAT1, NAA25, S1PR4, HEATR4, CA14, CALHM3, MOB1A, RPUSD4, CTBP1, RPGRIP1, GAL3ST1, H1-2, MAP1S, CRY1, GYPC, UNC119B, TRMT112, LRRC47, KCNA4, PKDCC, CELA3B, MRPL16, C2orf76, LTB4R2, CACNA2D4,
POLD4, SCN1B, ENG, ERC2, HARBI1, RASGRP2, GSTA4, BIRC6, MTF2, AGAP3, FAM76B, LSM11, INTS2, RPL23A, NUF2, DHX30, YBEY, CCDC197, KLC2, RTEL1, ZNF408, TRADD, HAS3, GSKIP, SHOC2,
PNLDC1, DEFB135, IFT81, SCAMP1, OLFML3, HOOK2, PPRC1, ZNF829, GDA, LASP1, PSMA3, ACP3, ACTG2, ZBTB32, TFDP1, POU2F2, WDR24, TRIM69, KIF5B, NBPF9, PLSCR2, TBX2, MSH3, FOXO3, DYNC2I1,
PRKDC, SCN9A, LRRC42, ADSS1, DCP2, SLMAP, TMEM70, NEGR1, RIT1, PRKG1, CYP2C18, COLGALT1, AMPD3, SNAPC3, AMIGO3, FCGR2A, STAG1, SPSB1, LZTS1, SMARCA1, MALSU1, SLC60A1, SEC62, EML6, RSBN1L,
LRRC58, MLST8, USP19, C5, RNF114, PTGER2, PCNX4, DNAJC21, DCTN4, CA5A, PRAP1, NXNL2, NECTIN3, PRMT2IP, ATXN3, DRAM2, IDH3A, RELN, SLC1A5, GBA2, COX6B1, PRMT7, GNAT1, ICAM3, HAUS3,
ADCY1, BPTF, BCDIN3D, AP3D1, AKIRIN1, DUSP28, GATAD2B, ANGPTL8, COG4, CLEC10A, KNOP1, SPOP, CNPY4, IGLV3-16, GNE, BDP1, COA6, HP1BP3, CCT6A, NSMCE2, B3GNT4, LRWD1, SNX19, DCPH1, MYOM2,
POLL, KRT3, YOD1, PHLPP1, ZBTB37, CDC5L, CBX3, RBBP7, CABLES2, ABCB6, ABCC8, IL17RE, NDUFA13, NFASC, BRD9, ARSI, ABHD8, PHLPP2, KSR2, SVOP, PHB2, CAPZA2, KBTBD11, KRTAP2-2, WBP4,
MED12, PTPN3, ZNF696, ABCG4, HECTD3, PTP4A3, FOLR1, ZER1, PPP4R4, TRAK2, MED22, UMPS, ZNF644, GARIN2, RIOK3, CLRN3, APBA2, INTS14, EMILIN1, AMBN, EP300, BORCS5, TPRKB, KRT10-AS1, MGAT2,
ADAMTSL5, DUSP23, ASF1A, CHKA, MROH8, TMEM218, UGT1A3, ZNF24, SPA17, USP51, NNT, ZEB2, CD7, OR13G1, TUB, FAR1, SHCBP1, MCAM, NBPF12, ADAMTS7, BCO1, SNRNP70, ZNF395, CBLN2, REEP2,
PPARA, SLC23A3, EIF2B4, NT5C3B, ITGAE, TYW1, DLK2, DNAJA2, SAP18, BABAM2, MYBL2, ARHGEF9, SERINC3, PRSS50, DECR2, ODAD3, SCRN1, SSUH2, PATJ, CCSAP, DAP3, RASSF6, SLC16A5, RRM2B, CTSO,
CCDC63, HEATR5A, MAML3, ZNF345, SEM1, WARS2, TMEM167A, KPTN, RAB12, EPS8L1, GAL3ST2, C2CD5, UACA, COX8A, RPS13, CXCR6, HILPDA, ACAD8, ARF4, MPDU1, ATP6V1H, ACADS, ATP1A3, QARS1, GINM1,
ACO1, RPL35, PARP2, FURIN, FOXJ1, SNX17, PRDX5, TATDN2, DET1, BBS1, NVL, OSM, CCNJ, BAP1, ZFAND4, ISCA1, TMEM229B, LAS1L, DCTPP1, C7, PPP2R5B, DNPH1, FOSL1, NINJ2, MGAT4A,
ZDHHC9, CABYR, MBLAC2, MAP7D1, CENPX, PRR16, ACOT8, UBE2S, ANXA2, RRAGA, PLCXD3, LEMD1, IGFALS, TMEM50B, PHACTR4, SEMA3A, WDFY4, CARINH, TIMM9, ARL4A, LIN54, ZFP69, MRPS7, ZNF20, MINAR1,
MPZL3, BUD31, TANK, GET1, TNFRSF1A, HBQ1, KLHL4, FUBP1, MBTPS2, RECQL4, SPATA31G1, DLL1, BICD2, PLA2R1, CNPPD1, TMEM100, SPC24, IGHMBP2, SYAP1, KATNIP, KPNB1, NLN, ACTR5, EIF2AK2, THAP8,
CCZ1B, CHCHD3, ADA2, DNAAF9, PRR15, SUN3, LSM10, PGLS, LBH, ALKBH2, KCNJ5-AS1, TSEN2, HPS1, PSMD13, COG1, ARMC8, ALG1, NRN1, STARD13, SLC17A1, AK7, C19orf48P, BEST3, ITGA9, CARMIL1,
PPM1N, CA6, ZWINT, ZNF410, NLE1, IVD, EDIL3, RAC1, FAM20A, CINP, CLEC2D, PBX4, ATP6V1B2, ZNF592, USP18, BBS7, RDH5, CEBPA, TBX6, DNM1L, FGGY, MIR1915HG, IQCC, TENM3, LIPM,
PKNOX2, CDC25B, FIRRM, MASTL, RABGGTB, CALD1, SFR1, ANKRD13D, FXYD2, WDR45B, SMARCA4, LCTL, CEP97, IGSF3, IGLV1-51, CPNE9, AQP4, SYNE1, PPP1R2, TNRC6C, RAB11FIP5, THEM4, LRIG2, CEP135, RNF11,
HIGD1A, TIPE2, TRAPPC3, CEP63, AMIGO2, PSKH1, ANKFN1, EMG1, SMCO3, DHRS9, CNEP1R1, RABAC1, MTA1, KLHL41, LYSMD3, AATF, SMC6, BPIFB2, MED21, CXXC1, PAX6, PRDM9, MCOLN3, TLN1, DMAC2,
TRIM13, ABCA13, PNKP, ELMOD3, SLC67A1-AS, GPR4, CSRNP1, AQP5, BUB1B, FUNDC2, MYORG, PGBD5, GRB10, PLEKHN1, ZBTB39, DOP1A, KDM3B, TUT1, SYNJ2BP, CCDC107, LARGE1, ZSCAN20, CTNNBL1, ZC2HC1C, CLUL1,
SIRT5, ENPP3, EFHC1, NEURL2, ASAH2B, CGREF1, CCBE1, TFF2, CLDN15, ARPIN-AP3S2, CHRND, POFUT1, NRXN3, SH3BP4, NDUFA3, ARRDC4, MFGE8, PHF20, PTGES3L, NFE2L1, ANO7, CCDC6, COX8C, HNRNPF, TMEM52,
PLEKHG6, LPP, BANK1, CIBAR1, ZRSR2, ST7, FAAP100, TMEM154, DAO, CCDC183, C8A, NOMO1, DNAJB12, LRRC41, NAA40, NXPH4, METTL25, XPNPEP1, ERI2, PACSIN1, LHX1, SPACA6, YWHAG, SNRNP35, SCFD2,
DYNC2LI1, TUBE1, UNKL, GVQW3, OAS3, PROK2, NUMA1, KCNF1, PDCL3, PFN1, TP53I3, SNAPC5, DNALI1, MRO, IPO7, CNTNAP4, TMEM179B, WDR45, CCDC91, ATG5, PPP1R3E, DSG2, PDZD9, GH2, KDM4C,
TLDC2, NMT2, RAB9B, PPP1CC, AP2B1, FAM13A, MAML1, ITLN2, CFAP74, TPST1, STX2, OXCT1, PIH1D2, NAV3, COP1, ZNF93, DIS3, ENTPD4, CALR3, VPS51, DMRTA2, PDE3B, NECAB1, DIS3L, RNF7,
LSM2, LSAMP, JPH3, ANKRD62, FNIP1, TMEM101, ELOVL1, PLD6, KIAA0319, SHMT2, SIK2, KIAA1755, TBX1, TMEM128, SPINK7, IRF1, XXYLT1, TFAP2A, SKIC3, ADAMTS14, POLE4, HIPK2, HIBADH, CUL4B, PRKRA,
RAET1E, NUP107, HGSNAT, MORC4, FGD1, B4GALT7, OLA1, TSHZ2, C1orf185, CKAP2L, TMC8, VPS33A, PACRG, ELAC2, SPAG8, RING1, PNP, RPL39L, ZC3H15, SCAPER, DELEC1, FAM95C, SNAI1, POLR2A, FXYD1,
TMEM132B, CDKN2AIP, AIMP2, OSR1, NKRF, ATF7IP, ASPH, CHURC1, NDRG2, CALCA, VHL, RAD9B, TREML2, TBL3, ANKRD39, ZNF207, GAS2, CELF4, HDLBP, IRX6, GNG12, SMCO1, DPM1, AMDHD1, GIT1,
UBE2Z, SLC22A4, ATPAF2, H2BC12, CENPS-CORT, CHGA, EXTL1, FAM177B, MRPL45, FOS, EDRF1, KCNE3, TRAJ30, CCT2, CCDC24, AP3M1, SAFB, BID, COL6A1, C1QTNF2, GTF2H2C, PLAG1, CELSR1, KLHL38, AP1S2,
BASP1, CD300H, TRAF5, SUGP1, SELENOK, RCC1L, TRMT5, RDH13, HROB, GABARAPL2, CLDN3, RAB39B, MATCAP2, RPL35A, SLC7A5, ORAI1, ERMAP, PXDC1, ZNF778, TMEM86A, CAMK1, RPL29, VCL, NPFF, RPS7,
ZNF678, PGAP3, PRC1, ANAPC4, ANGPTL4, FAAP20, DLX4, GATA2, NLRP11, PIGZ, EMSY, MTCL1, C9orf40, CNPY2, NUCB2, BCAT2, ARIH2OS, CLCC1, PCTP, MAP4K2, SREBF1, FDXR, VARS1, RNF19B, CCDC146,
MLC1, C21orf58, FBXW8, GATM, RAPGEF2, NCMAP, GABARAP, TRIM44, NKTR, CFAP20, PIGM, PPP1R10, PGM2L1, MTRR, GPN3, PLEK, ZXDB, ITGB1BP1, FEZF1, TMUB1, BSG, DOCK10, SMC2, LMNTD2, RBM28,
PRDX2, MTRNR2L10, RXRB, MFNG, UGCG, C19orf81, CCDC87, GHRHR, PLPP6, SYT8, CCDC27, GNB3, UBE2G1, BICC1, RGMB, RHOA, HDAC9, LY6G5C, E2F2, OGFOD3, AMZ2, RSL24D1, CEP128, MCM8, SEPTIN11,
FBXO3, VGLL3, AIF1, ANKRD36B, CALCOCO2, GCGR, CNGA4, PRDX1, DIAPH2, NUDT9, HSPG2, PHLDB1, FKBP1B, IPO13, ZFAND6, CERT1, SAMD8, DDN, CHST14, ATP6V1D, IFT74, PLEKHB2, LMAN2, PRICKLE1, VAMP7,
MT1G, SPTBN5, ZMYM4, EP400, SH3GLB1, PARPBP, TUBGCP6, STC2, OR1G1, ITPK1, SSTR1, PLAC9, TNIK, MAU2, TRA2A, RABL2B, RAB4B, FARSA, NR2C2AP, BBS10, GRHPR, EFCAB3, IL12RB2, RMND5A, CHST4,
NR6A1, TIMM23B, RND2, FPR1, SEMA6D, TMEM62, POGLUT2, TLCD5, PTK2, LMOD1, NUDT3, MIIP, GRPEL2, PRSS22, MBNL2, CAPN15, GRWD1, GON7, SHKBP1, ATPSCKMT, FCHO1, CLIP2, TFIP11, TRIB1, ZNF35,
HINFP, H3-3A, IDH2, LETM2, ZC3H11D, ZNF221, TK2, ZNHIT1, PZP, RICTOR, MCTP2, STAM, DAG1, PTCD2, TUSC2, STPG4, SART1, CTTNBP2NL, SEPTIN1, PDZK1, OCRL, JADE3, PPAT, RHOJ, DNMBP,
CX3CL1, ZBTB24, GSC, VNN1, INTS12, NUDT16, NOLC1, LINC03040, RPP38, GTF2I, PTPRJ, CDH23, CFAP43, DYNC1H1, UBAP1L, B3GNT3, DHDDS, MED10, TAF9B, KIF20B, GIMAP1, NOM1, GRIN3A, ASPG, C11orf91,
CMTR2, SOBP, NFRKB, RUMY2, ZBTB17, NIF3L1, LCMT2, VIRMA, GP2, ITPRIPL2, CD200, ESD, ZNF837, NR2C2, FAM218A, ZDHHC17, RRS1, SUMF1, KIAA1191, ASAH1, RPL10L, TMPRSS12, GUF1, S100Z, MYBL1,
ANKRD42, RAB5B, DTNA, S1PR2, EXOC6, HIPK1, GMPR, TEAD4, NEIL3, PPT2, RPS5, WDFY2, IFNL1, IFT27, GSPT2, ANKIB1, CDK7, DCUN1D4, TLR6, MEX3C, CCDC28B, NELL2, VDAC1, ADCY9, SLC5A6,
STXBP6, LRCH3, FEN1, SEC11C, ZNF561, UBE2F, SNX9, LSM12, HS3ST5, MRI1, CCDC190, GPRASP3, STRIP1, SNX33, ZMAT1, CHSY3, MISO1, DDX60, RABGAP1L, STING1, ZNF608, ALG1L1P, PCOLCE, MDS2, GSDMA,
MIF, CCDC180, DNAJB4, RINL, SLC35E1, TPRG1L, ZNF550, APOOL, LAMA5, MAP3K14, GPR39, JOSD1, UNG, KIF27, B3GALT2, POLE2, STK16, ZNF432, ZNF470, RCC1, GCFC2, KIF13A, KRR1, FSCN2, CARF,
ZNF256, DDX24, CCDC110, PI4K2A, KDM5C, ZNF148, GZF1, TNFSF9, EFHD2, UNC5C, MYEOV, BKGD, HSD17B7, ZNF730, MTMR14, VPS13C, C11orf16, PNMA1, SLC35F1, ZBTB43, TSPAN6, DBNL, RIPK1, CERK, MRPL41,
C3orf62, UBA5, DHCR7, ARL3, RNF125, NMI, SLC35E2B, YIF1B, CRACD, VEGFB, PLPP1, SECISBP2, CLPX, HUS1, KCNJ10, PIMREG, RANBP1, ACTR6, MAGI1, NDEL1, THOC2, IGKV2D-30, CEP162, PLCB2, ALPK3,
ERICH1, FA2H, DOLPP1, KIAA0232, TFAP2C, MYO1B, TMEM37, KLKB1, ZNF205, ATP5F1E, ANKRD13C-DT, PACRGL, ZFYVE1, IDE, P4HA2, C16orf46, IKZF4, TMPRSS4, GADD45G, AXDND1, HACD3, DHRS7, COCH, GALNT1, PGM2,
TSHZ1, COL7A1, ATAD3A, MFSD1, WDR35, ZNF555, FAF1, SOX8, CSGALNACT2, ZNF556, GARS1, SPRY1, FAHD2A, ZNF292, CYP2D6, DCBLD2, CYB5R4, OCA2, NFIC, GNG13, MTUS1, AIRIM, UBE2D3, ZC3H12D, PPIL3,
ELMOD1, KCNS3, EVC, PPP1CA, PSMG4, ZNF521, SLC2A6, ELP1, WDR26, PRR25, ABCC11, ACTG1, NR2F6, TP53, PNKD, EXOC7, VMA21, AP1M1, ADAM20, PKNOX1, CASP4, KRTCAP2, ACTB, ORAI3, ZW10,
HS1BP3, ADRA2C, OGG1, DCP1A, RPL4, CEP83, RBPMS, HYI, ZNF852, FPGS, LMAN1L, MAP10, TDP1, SAE1, ZNF577, PAXBP1, SUSD3, ACP2, RPS6KA5, LLGL1, DLEU1, ARMS2, SAYSD1, ZNF66, YIPF2,
ASMT, FBLN2, TMEM191B, C11orf21, TRIP11, FBXO41, DRD1, SELENOW, H2AC18, MYO1E, CSHL1, PPP1R37, SLC71A2, SC5D, PGK1, C3orf80, METTL2B, SLC25A6, TESK2, WIPF2, ELN, MTX3, RPTOR, SRSF12, POU2AF3,
SLC12A1, MUC2, SHC1, C8G, DUSP26, ADGRE5, PPM1J, GCHFR, IL15, RHOV, WNT5A, SPRR1A, MRPS18B, SLC38A8, CTSC, MIB2, MAPKAPK2, ASPSCR1, CLIP4, LAMA4, DKK3, SLIT3, SYN3, PPP2R3B, TBXA2R,
CHRNA9, RNFT1, SPATA12, MAP7, FER1L5, TRAF7, EXOSC4, GARIN1B, C11orf71, WIZ, NXPE3, SLC25A22, MCM5, LURAP1, MRPL32, ADAM18, CADM4, CEP76, CCK, ARL6IP1, SH2B2, KCTD20, TAFA4, INO80D, CPD,
SH2D5, DRG2, GSTO2, CST3, LRRC23, DNAAF5, RAB3IL1, VMA12, SLC30A7, PYY, CRYM, TLN2, NEK10, ODAD1, PKN2, PRKCZ, OSBPL9, NKG7, DHX34, LCN10, IFFO2, HMGCL, ZNF551, LHFPL4, RASSF5,
SP100, PGRMC2, UBA6, MRPL11, MPPE1, DPM3, F11, FAM3B, SAPCD2, ST6GALNAC3, PMAIP1, CSTF2, PAM, TMED6, HIVEP1, TRPT1, DDIT4, POLRMT, INO80C, GRIK1, DERL3, DTX1, OAZ3, ELOVL5, MYMK,
ACHE, TBC1D12, DCAF13, MSMO1, SUGCT, MYL9, IQANK1, UBB, USP39, POLR1D, RACGAP1, ASTE1, EHF, YAP1, CDC23, AGR2, SDE2, GMIP, FMC1, CD302, REXO2, MAPT, GPAM, PIEZO1, SHC2,
EXOC2, GORASP1, UNK, MAZ, SEC14L4, LKAAEAR1, USP46, HAVCR2, KRT14, GNAI2, MRPS16, SLC25A37, CCM2, COX7A2L, SPATA2L, VWC2L, CDC20, ZNF333, VRK1, FLRT3, ZNF594, PRPF38B, LYRM1, KCNK1, CGRRF1,
AARS2, RUVBL1, DNAAF10, NFIX, SMTNL2, ANAPC13, CST5, BSCL2, HOXD9, NOL9, CWC15, GUCY2C, P2RY6, EEF1AKMT2, IFI6, FLNA, MICAL3, SRXN1, ACTR3B, GJB2, PXMP2, LIMA1, PCDHB2, PDSS2, SOCS2,
ZNF557, ADM5, MT2A, GCH1, TRIM38, TM4SF5, SLC35F3, ZSWIM9, GNPDA2, HPD, ANXA11, ZNF692, TBC1D16, MXI1, INAVA, RPS6KB1, PSMD1, POM121, PRR9, MYC, PRKAA2, COL18A1, EIF1AD, PARD6G, MSH2,
C2, CIART, GRIN3B, HTATSF1, CEP192, GYS1, KNL1, S100A16, CXCR4, DRAM1, GOLGA8A, MYL12B, GSTZ1, MTCL2, RPL26, LARP6, TMEM45B, PRR30, ANXA9, KLHDC1, HEXA, SCNN1A, ZNF181, DHRS2, BCL2L13,
WDR74, NDUFAF6, BIVM, MANSC4, YWHAH, ZNF514, DPY19L1, HOMEZ, DERL2, HAUS2, YPEL1, SRA1, OR56B1, XPO4, MGST1, UBE2W, DHX38, YEATS4, MPV17, TNFRSF8, SLC4A3, ZNF287, MLH1, NABP1, FBXO4,
AAGAB, TOB1, ARHGEF11, PRRT2, TZMP1, STT3B, C1orf116, LSM6, NXT2, PROSER3, TBCCD1, ZACN, RNF212, SLC23A2, RNASE8, DYNC1I1, ADGRG3, GDNF, LYRM9, NR2F1, CLTCL1, MAPK13, PPEF1, HSPB8, TMEM158,
LGALS4, PPM1M, RHPN2, HOXD8, DENND3, ADCY4, GABARAPL1, MARCHF2, ZNF264, IGLV3-9, DNMT3B, PTGES, TBL2, SLC29A4, CDK5, ZNF442, FANCI, GPHA2, MRPL39, KCTD14, RFNG, ZKSCAN5, EMC9, PIP4P1, GLI4,
GNA13, ZNF830, SPSB2, TMEM140, SEC31A, ADORA3, MS4A7, BRF1, LRPPRC, APOBEC3D, F10, PRPF31, CLK3, TBC1D14, ANKRD33B, RELL1, DNAJB2, THADA, RASGRF2, CCDC82, SF3A2, ULK1, NPNT, COMT, STK25,
FRAT2, PTPN13, SNTB2, EEFSEC, LTN1, SPPL3, BCAR1, CDC42BPB, RNF20, GNG5, MOCS2, CCDC126, CASTOR1, TOX, RCBTB2, ELSPBP1, CD47, SLC38A3, AP5Z1, GALNT2, COQ2, TIAM1, ARHGEF2, HCRTR1, BPNT2

Transcription factor: TFAP4 (transcription factor AP-4)
